Organism: Schizosaccharomyces pombe
Source: Gene Ontology annotations
Aspect: molecular function
Evidence codes: IBA biological aspect of ancestor; IEA electronic annotation

Genes annotated directly (2):
- mmt1 (mitochondrial iron ion transporter): enables, IEA; IBA
- SPOM_SPAC3A12.06C (sodium/calcium exchanger): enables, IBA

Genes annotated directly: enables, IEA (6):
cis4 sst1 trk1 trk2 vcx1 zhf1

Further genes annotated to more specific terms (113):
atp1, atp14, atp15, atp16, atp17, atp18, atp19, atp2, atp20, atp3, atp4, atp5, atp6, atp7, atp8, atp9, bxi1, ccc2, cch1, cob1, cox1, cox12, cox13, cox2, cox3,
cox4, cox5, cox6, cox7, cox8, cox9, cta3, ctr4, ctr5, ctr6, cyt1, fet4, fip1, fur4, gdt1, gdt2, ght1, ght2, ght3, ght4, ght5, ght6, ght8, itr1, itr2,
kha1, mae1, mam301, mfc1, mme1, mnr2, mrs2, mrs3, msy1, msy2, nhe1, nic1, odc1, pcl1, pdt1, pkd2, pma1, pma2, pmc1, pmr1, qcr10, qcr2, qcr6, qcr7, rip1,
rsn1, sod22, SPOM_SPAC15A10.06, SPOM_SPAC1B3.15C, SPOM_SPAC24H6.13, SPOM_SPAC29B12.14C, SPOM_SPAC2G11.09, SPOM_SPAC4G8.08, SPOM_SPBC1652.02, SPOM_SPBC1703.13C, SPOM_SPBC27B12.12C, SPOM_SPCC1672.11C, SPOM_SPCC18.02, sut1, thi9, tim11, trp1322, vhc1, vht1, vma1, vma10, vma11, vma13, vma16, vma2,
vma3, vma4, vma5, vma6, vma7, vma8, vma9, vph1, yam8, zip2, zip3, zrg17, zrt1

GO term: monoatomic cation transmembrane transporter activity
Enables the transfer of cation from one side of a membrane to the other.
Identifier: GO:0008324
Synonyms: transmembrane cation transporter activity
Parent terms: is a monoatomic ion transmembrane transporter activity
Child terms with annotated genes: monoatomic cation channel activity (28); proton transmembrane transporter activity (76); solute:monoatomic cation symporter activity (17); ATPase-coupled monoatomic cation transmembrane transporter activity (21); metal ion transmembrane transporter activity (47); amino acid:monoatomic cation antiporter activity (1)
